Organism: Homo sapiens
Source: DSigDB
Evidence: text mining of abstracts

Genes named with it (185):
- NDUFA2: PMID 20184500, 22311021, 22868453, 21799736, 20980746, 22088250
- ME3: PMID 22993978, 21413150, 24642845, 24642845, 20974891, 19812894
- ACKR5 (atypical chemokine receptor 5): PMID 23181472, 20719078, 21310307, 20921064, 23879777, 25024607
- SIL1 (SIL1 nucleotide exchange factor): PMID 23518589, 24977187, 21352959, 20977433, 23573056, 21513203
- KRIT1: PMID 21653757, 22908850, 20861137, 23921240, 24473456, 24031691
- ROS1: PMID 23576052, 23507511, 21372201, 22984543, 23229059, 23799011
- GRM5: PMID 23710649, 23861896, 22296815, 23189054, 19776732, 22820868
- FLOT1: PMID 24352557, 22221959, 20200506, 21212514, 22884468, 20127130
- POTEF: PMID 22826379, 24766723, 24766723, 20959809, 20554923, 23979516
- MMP9 (matrix metallopeptidase 9): PMID 22446321, 24569010, 24569010, 24418386, 21925349, 22088250
- NR3C2: PMID 22023615, 21989254, 21837980, 22108507, 23044404, 24258351
- EIF4A1: PMID 23135001, 23135001, 22363683, 22363683, 22363683, 23926332
- MAOB: PMID 21585386, 21585386, 24561050, 23174668, 23174668, 24152226
- CA3: PMID 23194666, 22378233, 22531204, 23281372, 22855576, 20179883
- CFB: PMID 23714381, 23535636, 24593369, 24654931, 24305319, 20658029
- GFAP (glial fibrillary acidic protein): PMID 21843601, 20507614, 24293261, 23632393, 20399256, 23671260
- REXO1L1P: PMID 22173723, 20187988, 21603938, 21600397, 24690672, 23932150
- SMARCA5: PMID 23222103, 20697355, 21492503, 23723349, 22445226, 22445226
- CROT: PMID 23379891, 22527750, 20738108, 22695723, 23166598, 20927638
- INSR: PMID 24377930, 22989159, 22989159, 24518861, 21458499, 21458499
- RHO: PMID 21995315, 22707227, 24558604, 19875648, 21296064, 21683117
- SERPINF2: PMID 24665685, 20231979, 21819664, 22199215, 19915114, 24436064
- OPTN: PMID 21030408, 22500222, 24510422, 24297169, 20070872, 23820729
- SLC7A1: PMID 22772441, 20682270, 22424473, 24581847, 21871917, 21871917
- LCN1: PMID 21585042, 23245847, 20814983, 21565770, 23682683, 24031729
- INS (insulin): PMID 20369023, 21307361, 22854439, 23306187, 21802332, 21765006
- CNR1: PMID 21920410, 22034972, 22063718, 23829366, 22606285, 24479995
- VHLL: PMID 21295784, 22988963, 24419975, 22306858, 23639868, 22305172
- UBL4A: PMID 23374731, 22304857, 22304857, 24381440, 22947172, 24102457
- POLD4: PMID 20226460, 23799011, 22068056, 24354620, 23658607, 23744362
- GLUD1: PMID 23621281, 24189523, 24189523, 19843240, 24381440, 23454338
- ATP1B1: PMID 21760923, 22751351, 24370736, 23396441, 20697355, 23572807
- TAS1R3: PMID 22546773, 24384370, 20926763, 20660058, 20547661, 24637844
- SLC22A3 (solute carrier family 22 member 3): PMID 23679988, 21496900, 20508149, 21655945, 21645610, 24219578
- MYB: PMID 23873993, 21838777, 24894389, 21036669, 21533841, 24098049
- HSPA4: PMID 24822346, 20488642, 23608058, 24231679, 20506024, 21846196
- SLC25A20: PMID 20535994, 20518352, 22709367, 20800052, 23633596, 22829778
- F9: PMID 22440514, 21924459, 23081839, 21110062, 21380751, 21058505
- IL2: PMID 24887424, 24448466, 21722526, 22325213, 23866703, 21463338
- WDTC1: PMID 20800052, 23196182, 23547657, 24057477, 23378377, 21965538
- GPX1: PMID 21735978, 20085890, 20645784, 22125379, 23959721, 24813829
- SNRPB: PMID 20181477, 22242872, 24594741, 23567691, 19796931, 20171883
- RAB5A: PMID 23940042, 20837140, 20837140, 23350699, 20058854, 21668449
- GBE1 (1,4-alpha-glucan branching enzyme 1): PMID 24220756, 23311582, 21926094, 24905454, 24758347, 21205184
- SLC6A3: PMID 21320533, 21574722, 21368176, 24675149, 19931360, 22022305
- IL6: PMID 21182930, 21447946, 21447946, 23007061, 19539710, 21673960
- GLP1R: PMID 22170618, 20452329, 23612998, 22774922, 22134200, 22031786
- TYRP1: PMID 22915242, 21256957, 19686852, 20563641, 23021417, 22305172
- ACIN1: PMID 22155445, 22967990, 23831446, 21318562, 21864553, 23624853
- MTG1: PMID 22950019, 22621929, 22267738, 22447445, 21354313, 23136424
- POMC: PMID 20651811, 22669465, 20200127, 23748225, 21895713, 21332528
- NPY: PMID 23313404, 20364882, 20179883, 23194408, 24605830, 21036188
- LNPEP: PMID 21148097, 22039105, 23500114, 22347394, 22368850, 19929952
- SERPINB2: PMID 21866671, 21866671, 21330637, 21330637, 21596853, 21596853
- ERVW-1: PMID 23825736, 22715697, 21726886, 22841798, 22948954, 20202662
- FLVCR1: PMID 23712445, 23270222, 20932813, 25064275, 23563559, 24783512
- JUP: PMID 20355135, 20462003, 21861936, 23246027, 19845879, 24293220
- SYP: PMID 24051680, 22531204, 23850356, 21797840, 24989000, 24689235
- CDT1: PMID 23147222, 23147222, 23794039, 22027597, 22027597, 20037486
- PDSS1: PMID 21309979, 23572960, 19690976, 23771656, 23499454, 20036442
- GRIN2B: PMID 20309729, 20738212, 21440043, 23260228, 24343714, 24005290
- OPRM1: PMID 22640633, 23839282, 20420874, 20420874, 22166646, 20031207
- DSC2: PMID 21381719, 24825125, 24906726, 20845450, 20091827, 19798764
- PGP: PMID 21092407, 23437197, 20127043, 24335488, 21702858, 22703656
- DHFR: PMID 20164192, 20636973, 24730604, 22112614, 23733932, 22223580
- TP53 (tumor protein p53): PMID 23150438, 22363708, 24412560, 24526736, 20480522, 22033280
- KHSRP: PMID 21335435, 21400200, 24410729, 22297909, 21312041, 20882321
- PBRM1: PMID 19828776, 22987665, 24053427, 24462541, 23416164, 23229642
- F3: PMID 20837140, 21550372, 23514036, 22954919, 24354620, 22398726
- CYGB (cytoglobin): PMID 21729270, 23535538, 21156755, 20940039, 23970961, 23963955
- CD2AP (CD2 associated protein): PMID 23678424, 23430888, 23021826, 25083572, 20699353, 23234145
- PDE4A: PMID 24555506, 22671516, 22671516, 21509503, 21509503, 24832929
- HK1: PMID 21719539, 23480350, 23480350, 24628430, 21546456, 23233856
- ISYNA1: PMID 22531370, 20147612, 20159962, 21702858, 20525365, 21803041
- PRDX2: PMID 23566033, 22760209, 22510370, 24068941, 23576322, 24631787
- NOC2L: PMID 23041915, 21238761, 20030362, 25010010, 22122716, 21238720
- PNPLA3: PMID 21530529, 24249969, 21600725, 22496878, 22510708, 22773756
- IL10 (interleukin 10): PMID 21130556, 24769004, 24987410, 24063614, 21767575, 24267001
- HPD: PMID 22475744, 22404882, 23468929, 19798764, 20022921, 22850536
- GCG (glucagon): PMID 22170618, 20547661, 20452329, 22921965, 24125175, 23612998
- CD34: PMID 20456706, 23433824, 23998607, 19896859, 21799736, 20236586
- SREBF1: PMID 21447441, 21067942, 21079391, 22159273, 22564814, 21613229
- RNASEH2A: PMID 22403530, 22686443, 24750929, 21540065, 22637579, 22637579
- MTOR: PMID 22084718, 22219507, 23724323, 23478858, 20929441, 21549353
- CD55: PMID 21192807, 24463881, 22488331, 21104238, 23658447, 21214571
- THOC1 (THO complex subunit 1): PMID 21168428, 24867332, 24345032, 21589865, 23794115, 19631474
- AGT: PMID 21451142, 23946287, 21963484, 23013887, 22718887, 24291463
- SOD1: PMID 21979254, 22110769, 24581847, 24019900, 21573119, 22621968
- TREH: PMID 24782885, 23786766, 21394451, 22484163, 21904461, 21333278
- NDUFA5: PMID 22510370, 20506418, 21035093, 20534152, 21132340, 19812894
- MPO (myeloperoxidase): PMID 24293687, 24001821, 23026337, 23974354, 24381438, 22954919
- GJA1 (gap junction protein alpha 1): PMID 24062863, 21348854, 21795400, 20619143, 20619143, 22226805
- CBX8: PMID 24095832, 22314415, 22729379, 22729379, 23020286, 20110352
- HTT: PMID 21790908, 22353635, 22353635, 20304926, 20304926, 21111837
- HSD11B1: PMID 23458900, 20367801, 20548972, 21454561, 24250711, 23497051
- ATP8A2: PMID 20175672, 22347382, 22532478, 21999376, 24352557, 24370736
- LCT (lactase): PMID 20572808, 24741162, 23321004, 20862732, 21904461, 20978880
- FABP4: PMID 21935933, 22489122, 22754341, 24113281, 24795738, 23194183
- TACR2: PMID 20600249, 22414818, 23922862, 24867333, 22593996, 22960444
- IL4: PMID 23172104, 22884066, 21468546, 21468546, 21799736, 21767575
- P2RY2: PMID 22353635, 22362867, 23558306, 22585038, 21402096, 24436084
- TLR4: PMID 21368176, 21368176, 22088250, 22088250, 24121451, 24121451
- GHSR: PMID 21892647, 21448464, 24502454, 21335062, 21335062, 23227170
- PLXNA3: PMID 23822810, 20738723, 19650879, 23245847, 20676610, 24440870
- CYP2C8: PMID 23639433, 24611668, 21156755, 20940039, 20940039, 20940039
- HBB (hemoglobin subunit beta): PMID 23808610, 23804427, 20799749, 24039403, 24324733, 21421265
- IDO1: PMID 21620953, 24281669, 23866724, 24632017, 23511700, 23511700
- LDHA: PMID 22535541, 22389959, 24389617, 20189561, 24813075, 21790193
- CASP3: PMID 23812312, 23281372, 23775600, 23894630, 20226460, 20172600
- LEP: PMID 22561945, 22081158, 23211513, 24002186, 24567906, 23022555
- ESR2: PMID 19562510, 21812300, 20070872, 20057145, 20056592, 23497220
- NDOR1: PMID 20738212, 24569010, 24278457, 24292102, 20726706, 23426515
- EPHB2: PMID 20226460, 22637579, 21797840, 22832603, 20519540, 21172357
- PTK2B: PMID 23416280, 21492950, 21797840, 25020430, 22638648, 25020888
- SCN5A: PMID 21719694, 20047739, 24752713, 21586432, 24305230, 22365380
- PRSS3: PMID 24747783, 21037113, 22735492, 22522809, 20951807, 20951807
- CYCS: PMID 21810441, 25100016, 20593812, 21695687, 23145850, 20540954
- GP6: PMID 22560054, 22560054, 22904345, 19929130, 22159273, 23667486
- ENO1: PMID 20180829, 20002588, 20002588, 21655329, 20951055, 21205184
- CCK: PMID 24623766, 24623766, 20074530, 20869975, 20869975, 22031786
- PYGB: PMID 22805847, 22378944, 24599311, 20306094, 20699582, 21219904
- BCL2: PMID 21302442, 19941892, 19539710, 22414862, 21836813, 22779191
- CAV3: PMID 23262317, 22425357, 21809453, 20224290, 21169230, 22955057
- NR3C1: PMID 23914177, 23914177, 22206943, 20454892, 24187827, 22023615
- LEPR: PMID 22561945, 23211513, 23211513, 24002186, 20074530, 21035790
- ATP1A3: PMID 21834856, 23926078, 20414760, 22734928, 19699175, 22263262
- NLK: PMID 20234883, 22610504, 22351007, 22327900, 25011255, 22368388
- IRF6: PMID 22386516, 24683460, 21445090, 21547250, 22490882, 19604644
- ACE: PMID 20012467, 21953992, 21454255, 21326955, 20567593, 20059929
- VEGFA: PMID 20693709, 23652371, 20193489, 20816726, 22406922, 23993424
- TRAPPC9: PMID 20411762, 21816846, 22418980, 23537872, 24617263, 24869642
- GRIA1 (glutamate ionotropic receptor AMPA type subunit 1): PMID 19931598, 21693126, 24089474, 21425350, 23100433, 23554493
- PHETA1 (PH domain containing endocytic trafficking adaptor 1): PMID 19840855, 21477884, 20000406, 20490605, 20720376, 21878376
- ALB: PMID 22940432, 23303410, 24391039, 22846670, 20937031, 23083114
- CD63: PMID 22574859, 23088835, 23107341, 20356458, 24009879, 23990473
- NFYA: PMID 20614234, 23118940, 23118940, 24231679, 21964286, 21964286
- USO1: PMID 22527512, 23688493, 19767788, 24019900, 24019900, 24838076
- NONO (non-POU domain containing octamer binding): PMID 24616657, 23978908, 21086064, 20039943, 20304926, 23494235
- CSF2: PMID 22553234, 21646793, 21646793, 23469028, 19522573, 19522573
- PPARG: PMID 23771656, 19896859, 21296064, 20606467, 20606467, 22406922
- DECR1: PMID 22058405, 24397720, 23053094, 20851994, 24203232, 24521879
- ST3GAL4: PMID 23821824, 23153579, 24187828, 21711570, 22554865, 22946773
- IGFBP1: PMID 19893281, 21719898, 21091251, 24869650, 21635573, 24857711
- REG3A: PMID 23220235, 23760933, 20514508, 20145204, 23864683, 24327958
- CBS: PMID 21498662, 22222248, 23180124, 21732033, 22133441, 21282900
- AURKB: PMID 21637995, 21448000, 20974737, 22738204, 22738204, 24214291
- VTRNA1-1: PMID 21849614, 21104238, 19958811, 22205652, 23054171, 20739465
- CSN2: PMID 20833924, 21465866, 24423563, 22233442, 23148251, 20126542
- CYREN: PMID 23566308, 23431137, 23828907, 22628562, 24670611, 23576443
- MAPK3: PMID 21368416, 23843874, 24786848, 20226460, 22265242, 22265242
- APP (amyloid beta precursor protein): PMID 23704887, 20138836, 20138836, 21797840, 22570480, 22918749
- CYLD: PMID 21674818, 20030362, 19918761, 21942298, 24080921, 22064451
- GCK: PMID 20851171, 22051049, 20534152, 23815799, 22008639, 21330637
- DDR2: PMID 20028973, 21422376, 23926241, 20352689, 23658912, 20172503
- HSD17B6: PMID 23422309, 24585380, 22300243, 22112775, 23880299, 24431339
- TNFRSF14: PMID 20926763, 24215981, 24215981, 21781379, 22621968, 21827777
- SMARCB1: PMID 23723349, 23620515, 23229642, 23637025, 24336158, 23815551
- LYZ (lysozyme): PMID 23100814, 22897881, 22038121, 19894257, 20967837, 20361789
- BDNF-AS (BDNF antisense RNA): PMID 20649579, 22906519, 20138132, 20645779, 21420441, 22650043
- GRM2: PMID 21198990, 20614234, 23382250, 23382250, 21425350, 23100433
- RPS19: PMID 21119771, 19324351, 21196132, 21054690, 24355071, 22418843
- SLC13A4: PMID 22112023, 21444123, 20924029, 20404497, 22930732, 21382646
- TNF: PMID 23749869, 20059467, 19539710, 24769004, 25099154, 20544909
- MYC: PMID 21679244, 21655945, 21036669, 24219578, 24362264, 24362264
- TAS2R62P: PMID 21118826, 23017895, 24333386, 20454661, 22514709, 20138836
- BBS9: PMID 21481557, 23131129, 23961816, 21205621, 23605621, 23832968
- FEZF1: PMID 24566177, 22527512, 23244200, 22418587, 23443111, 22397471
- NGF: PMID 20176057, 24440317, 20521102, 19795378, 19861148, 24061482
- PCNA: PMID 20655622, 20532976, 23589148, 21357490, 21357490, 22019639
- CD4: PMID 21609305, 24586826, 24942272, 22234109, 24193166, 21762495
- POMGNT2: PMID 23046923, 23533660, 22790496, 21356463, 24901216, 24291182
- GINS1: PMID 24517631, 21212514, 23127599, 20534152, 22159273, 21330637
- PVALB: PMID 19957366, 22352965, 22352990, 23025527, 21695687, 19782771
- SLC25A16 (solute carrier family 25 member 16): PMID 24337582, 20105458, 23944065, 23657205, 22242421, 20024915
- HTR4: PMID 24582667, 22414862, 24249933, 22373128, 24292102, 20045434
- TXN: PMID 20058107, 24016483, 20219776, 21726232, 22791824, 24019900
- PCK2: PMID 20114076, 20207444, 20159885, 20952094, 24483079, 23374731
- CBL: PMID 21458442, 23082086, 22095937, 24418386, 23667486, 21532159
- CD53: PMID 24013077, 24704519, 22363797, 23880663, 21515381, 21784055
- AKR1B1: PMID 21339386, 23422309, 23262317, 22466405, 20399256, 20110352
- ABCA1: PMID 21846716, 20226460, 23292878, 23799011, 21935933, 22637579
- ACP2: PMID 21343287, 22170070, 24161268, 20691579, 24000232, 24558391
- AMACR: PMID 20524120, 19415524, 21815975, 21761718, 21312041, 21463533
- HMOX1: PMID 23275005, 22535755, 22535755, 20504881, 20504881, 24140437
- ACHE (acetylcholinesterase (Yt blood group)): PMID 21052984, 23386834, 19812878, 23099054, 22669169, 23231479

Compound: sucrose
